# PMC4172779-13048 2014 87 MOESM1 ESM.pdf-102-CAMK1G CAMK1G

Organism: Homo sapiens
Source: Enrichr library Rummagene kinases
Set type: gene sets mined from supplementary tables of open-access papers
Resource: https://rummagene.com/

Genes (52):
ACTR3B AICDA AMIGO1 ARFGEF3 AS3MT ATP10A BIRC6 CNOT6 CORO1B ERGIC1 GATAD2B GJD2 JPH3 KIAA1143 KIAA1191 KIR2DL1 KIR2DL2 KIR2DL3 KIR2DL4 KIR2DL5A KIR2DL5B KIR2DP1 KIR2DS1 KIR2DS2 KIR2DS3
KIR2DS4 KIR2DS5 KIR3DL1 KIR3DL2 KIR3DL3 KIR3DP1 KIR3DS1 LRRC47 MCOLN1 MYORG NLN NMRAL1 PPP4R3B RCN3 RHOJ SENP7 SHROOM4 SLC12A5 SLC39A10 SNX14 STRIP2 THAP11 TTC7A VARS2 ZMIZ1
ZNF287 ZNF512B

Study: PMC4172779
